# Heg1

Organism: Mus musculus
Source: miEAA, miRTarBase mature

microRNAs (5):
- mmu-miR-15a-5p
- mmu-miR-17-5p
- mmu-miR-19b-3p
- mmu-miR-301b-3p
- mmu-miR-324-3p
